Organism: Danio rerio
Source: Alliance of Genome Resources disease annotations
Evidence codes: IEA electronic annotation

Associated genes (1):
- ret (ret proto-oncogene receptor tyrosine kinase): implicated via orthology, IEA based on RET (Hsa)

Further genes annotated to more specific terms (2):
bcl2a, bcl2b

Disease: renal hypoplasia
A kidney disease that is characterized by abnormally small kidneys with normal morphology and reduced number of nephrons.
Identifier: DOID:0080204
Parent terms: is a kidney disease; is a Renal and Mullerian Duct Hypoplasia
Child terms with annotated genes: oligomeganephronia (2)
